WITHAFERIN A
Homo sapiens, DGIdb

Targets (12):
- AKT1 (AKT serine/threonine kinase 1): DTC
- ANXA2 (annexin A2): DTC
- AURKB (aurora kinase B): DTC
- CASP3 (caspase 3): DTC
- CDC25C (cell division cycle 25C): DTC
- CDK1 (cyclin dependent kinase 1): DTC
- CHEK1 (checkpoint kinase 1): DTC
- CHEK2 (checkpoint kinase 2): DTC
- GLI1 (GLI family zinc finger 1): DTC
- MAPK1 (mitogen-activated protein kinase 1): DTC
- MAPK3 (mitogen-activated protein kinase 3): DTC
- WEE1 (WEE1 G2 checkpoint kinase): DTC
